autosomal recessive intellectual developmental disorder 82
Xenopus laevis, Alliance of Genome Resources disease annotations

An autosomal recessive intellectual developmental disorder characterized by global developmental delay with motor and speech delay, variably impaired intellectual development, and behavioral abnormalities has material basis in homozygous mutation in the NSUN6 gene on chromosome 10p12.

Identifier: DOID:0060947
Parent terms: is a autosomal recessive intellectual developmental disorder
Evidence codes: IEA electronic annotation

Associated genes (1):
- nsun6.L (NOP2/Sun RNA methyltransferase 6 L homeolog): implicated via orthology, IEA based on NSUN6 (Hsa)
